Gene-disease associations from all sources, text mining included, DisGeNET
Organism: Homo sapiens
Each line gives the genes, then the name.

FMR1, GTF2IRD1 -> Developmental symptoms
SHC2 -> Developmental syntactic impairment
CREBBP, EP300, FGFR2, NF1, PAH -> Deviated nasal septum
OPA3 -> Deviation of the 2nd finger
PPP2R1A, CHST3 -> Deviation of the 5th finger
SHH, LMBR1 -> Deviation of the hand or of fingers of the hand
FGFR2 -> Deviation of the thumb
EGFR, STAT3 -> Devil Facial Tumor Disease
RIPPLY2, OTX2, HES7 -> Dextrocardia with situs inversus
DVL2, HSPG2, CFC1, CFC1B -> Dextrotransposition of aorta
TBX1 -> Dextrotransposition of the great arteries
INSR -> Diabetes Mellitus, Insulin-Resistant, with Acanthosis Nigricans
GLIS3, PTX3 -> Diabetes Mellitus, Neonatal, with Congenital Hypothyroidism
TRMT10A -> Diabetes in adolescence
TNF, PRKAG2 -> Diabetes in old age
CST3, GCK, HNF4A, INS -> Diabetes in youth
EDN1, IAPP, LEP, MIR155 -> Diabetic Heart Disease
FN1, PPY, PRG4, SEPTIN9 -> Diabetic gastroenteropathy
EPHX2, NGF, SERPINF1, NTN1, SIRT3 -> Diabetic keratopathy
PLXNA2 -> Diabetic neovascularization
TP53 -> Diabetic peripheral angiopathy
BPI -> Diabetic peripheral neuropathic pain
AQP4, MMP9, VEGFA -> Diabetic retinal oedema
CHGA, KRAS, MKI67, TP53 -> Diagnosis for colon
VLDLR, CA8, WDR81 -> Dialysis disequilibrium syndrome
ARG1 -> Diaminoaciduria
RPS26 -> Diamond-Blackfan Anemia 10
RPS17 -> Diamond-Blackfan Anemia 4
RPL35A, IQCG -> Diamond-Blackfan Anemia 5
RPL11 -> Diamond-Blackfan Anemia 7
RPS7 -> Diamond-Blackfan Anemia 8
RPS10, RPS10-NUDT3 -> Diamond-Blackfan Anemia 9
BMPER -> Diaphanospondylodysostosis
ZFPM2, ZFPM2-AS1 -> Diaphragmatic Hernia 3
MTAP, ANO5 -> Diaphyseal cortical sclerosis
TBXAS1, TMEM165 -> Diaphyseal dysplasia
MTAP -> Diaphyseal medullary stenosis with bone malignancy
MTAP, FOXP1 -> Diaphyseal medullary stenosis with malignant fibrous histiocytoma
NEUROG3 -> Diarrhea 4, Malabsorptive, Congenital
ABCG2 -> Diarrhea due to drug
